Relations of Homo sapiens PMS2P2 in curated interaction databases, through Pathway Commons

PMS2P2 interacts with HNRNPL (BioGRID) [PMID 28611215].